# seminoma

Organism: Rattus norvegicus
Source: Rat Genome Database disease ontology annotations
Evidence codes: ISO sequence orthology

A germinoma that has material basis in cells that make sperm and eggs.

Genes annotated directly (29):
- Rb1 (RB transcriptional corepressor 1): ISO PMID:12754735
- Fhit (fragile histidine triad diadenosine triphosphatase): ISO PMID:12379753
- Insr (insulin receptor): ISO PMID:15967097
- Pou5f1 (POU class 5 homeobox 1): ISO PMID:17549357; ISO PMID:17785371; ISO PMID:18162782
- Inha (inhibin subunit alpha): ISO PMID:11720904
- Kit (KIT proto-oncogene receptor tyrosine kinase): ISO PMID:10362788
- Jup (junction plakoglobin): ISO PMID:11956097
- Chek2 (checkpoint kinase 2): ISO PMID:11593395
- Vegfa (vascular endothelial growth factor A): disease progression, ISO PMID:19288744
- Fas (Fas cell surface death receptor): ISO PMID:17916181
- Xrcc1 (X-ray repair cross complementing 1): susceptibility, ISO PMID:16596238
- Faslg (Fas ligand): ISO PMID:17916181
- Hmbs (hydroxymethylbilane synthase): ISO PMID:15823405
- Prmt5 (protein arginine methyltransferase 5): ISO PMID:17437848
- Zfp354a (zinc finger protein 354A): ISO PMID:9788609
- Plaat3 (phospholipase A and acyltransferase 3): ISO PMID:11526504
- Ccnd2 (cyclin D2): ISO PMID:15747581
- Pdpn (podoplanin): ISO PMID:17951198
- Pdgfra (platelet derived growth factor receptor alpha): ISO PMID:8610136
- Kcnq1 (potassium voltage-gated channel subfamily Q member 1): ISO PMID:15389592
- Fgfr3 (fibroblast growth factor receptor 3): ISO from CTD PMID:19855393
- Kcne1 (potassium voltage-gated channel subfamily E regulatory subunit 1): ISO PMID:15389592
- Smad4 (SMAD family member 4): ISO PMID:10706106
- Tymp (thymidine phosphorylase): ISO PMID:10886088
- Entpd6 (ectonucleoside triphosphate diphosphohydrolase 6): ISO from CTD PMID:21519793
- Pcna (proliferating cell nuclear antigen): disease progression, ISO PMID:7474604
- Tspy1 (testis specific protein, Y-linked 1): ISO PMID:17521702
- Kras (KRAS proto-oncogene, GTPase): ISO PMID:8816895
- Hras (HRas proto-oncogene, GTPase): ISO from CTD PMID:19855393; ISO PMID:19855393

Identifier: DOID:4440
Synonyms: pure seminoma; seminomas
Parent terms: is a germ cell cancer; is a germinoma
